GO0007194 negative regulation of adenylate cyclase activity
Homo sapiens, miEAA, miRWalk GO mature

microRNAs (26):
- hsa-let-7a-5p
- hsa-let-7d
- hsa-miR-1-3p
- hsa-miR-122-5p
- hsa-miR-124-3p
- hsa-miR-148b-3p
- hsa-miR-16-5p
- hsa-miR-17-3p
- hsa-miR-181a-5p
- hsa-miR-193b-3p
- hsa-miR-24-2-5p
- hsa-miR-26b-5p
- hsa-miR-30a-5p
- hsa-miR-30d-5p
- hsa-miR-30e-5p
- hsa-miR-324-5p
- hsa-miR-335-5p
- hsa-miR-34a-5p
- hsa-miR-375-3p
- hsa-miR-505-3p
- hsa-miR-744-3p
- hsa-miR-877-3p
- hsa-miR-92a-3p
- hsa-miR-92b-3p
- hsa-miR-935
- hsa-miR-98-5p
